Organism: Homo sapiens
Source: GTRD 20.06 (part 2 of 6)
Method: at least one ChIP-seq meta-cluster of the factor in the promoter, -1000 to +100 bp from the transcription start site

Bound genes, continued:
SLC7A2, AP003128.1, NOPCHAP1, DNAAF8, UQCC1, ETNK1-DT, ARPC3, AL021408.1, TXNL1, CCDC28A-AS1, ENSG00000204434, PPRC1, HSPE1-MOB4, CTNNBL1, ANKRD13C-DT, RAD51C, VGF, TMEM116, HMGB1P35, ARMCX5, KNL1, PADI4, OSBPL3, SP1, GAPDH,
SH3YL1, PWWP3A, RSAD2, ARHGAP29-AS1, PHAF1, FDFT1, HPS6, SMYD2, APOA5, ANKRD18B, GALK2, ENSG00000258404, ARHGAP23, OBI1, PSEN1, CCDC117, ENSG00000227028, RN7SL764P, ABHD5, ENSG00000226986, ENSG00000266950, LINC00365, EGFL8, LINC02981, ENSG00000271857,
ENSG00000275634, LMO7, TNFRSF21, SIAH1, ENSG00000278400, SDHAF1, KLHL9, KMT5C, GLRA1, VTRNA1-1, PCDHGB1, LYNX1, ABCC4, RPS2P11, TNNT1, TOMM20, SUGP1, ENSG00000279407, GEM, ALDH3B1, ENSG00000259827, ENSG00000272969, GATA6-AS1, SNRPD1, ZNF350,
ZNF114, PAIP1, C12orf75, AL606537.1, AKR1C1, LCDR, RGL2, ENSG00000247735, CALM2, AKR1D1, AC084398.2, ESPL1, VOPP1, LOC105377603, PALMD, GSK3A, FAM86FP, THAP8, C7orf57, AARS2, HYI, TBC1D2, WDR6, P3H4, TTF1,
RTCA, ENSG00000258620, AL117379.1, PIP5KL1, LINC02872, FBXL19-AS1, BAP1, ARNT, GLOD5, LNP1, FAM216A, COA4, KLRG1, AL392172.1, AZIN1, TXLNGY, ENSG00000256514, ENSG00000253320, DDX18, NMD3, ENSG00000228624, ATXN10, AGXT, PPP4R3B-DT, SLC2A10,
PPP1R10, ENSG00000272502, QPCT, LEAP2, ENSG00000260281, RPRM, AP004609.3, GJC1, ENSG00000280166, MRPL22, NDFIP2-AS1, PBX2, ENSG00000255734, POLG, ENSG00000252284, APCDD1L, AC099567.1, FXYD6, SAXO3, MTG1, ARHGEF7, CAPRIN1, TREM1, POLR2M, SNORA60,
C2orf68, PEX14, CYP17A1, BNIP3L, ENSG00000260714, GPN2, SLC39A8, CORIN, IST1, BAZ1A-AS1, TGM5, ENSG00000250727, RANBP9, SNRPG, ENSG00000256206, SLC1A5, AC015849.2, RSRC2, WASF2, PTRH2, SUFU, BHLHE40-AS1, ENSG00000272693, RPS9, APBB2,
SLC1A4, H2BC14, INKA2-AS1, NEUROD4, AL021878.2, DNAAF2, BTBD7, MICAL2, AP006287.2, ZMYM2, CCT6B, MTCO3P12, PRKN, TEN1, LMNA, SH2D4A, LHCGR, GREB1, PGM2L1, POFUT1, ELF2, TRIB3, RPS19BP1, BEND3, NDUFB2,
AC004895.1, UGT2B11-AS1, HAPLN1, GOLM2, LOC124904154, ITPKB, AC087521.3, DCBLD1, VARS2, ADAM10, EIF5A, AC012313.7, FZD8, RING1, APOC3, BRF1, DGKZ, CORO7-PAM16, EML3, HEXIM2, ZNF324, CARM1, LOC101927687, AC027801.1, RPL8P4,
UACA, MTA2, SLC67A2, CFAP298, TMEM208, EWSAT1, ENSG00000188185, GHITM, LRIG2-DT, ADNP, AGFG2, ENSG00000177418, TESK2, NBN, INKA2, AC009093.6, MMRN2, ENSG00000250522, TYW2, ANKMY1, LINC03146, ZNF263, LAS1L, STAMBP, ACBD7,
ZNF497, ZNF438, AOPEP, ENSG00000186301, TRPT1, NUP205, HGH1, AP2S1, AC069185.1, RND3, NCOA3, MILIP, EFHD2, RASL11A, ACAA2, CMAS, ATG13, PDE6D, FRG1JP, BEST3, CGB7, TARS2, TDRD3, TNS3, TYSND1,
ATAD3A, STX1A, ZNF782, TARBP2, AP000911.1, SETD3, FUZ, PRRG2, AGGF1, ITGAL, ARL15, VSIG10L, CYP4F12, NDC1, EBF1, CIT, CDYL, LNCOG, THUMPD2, ENSG00000239969, UBAC2-AS1, AC006116.9, IBA57, NGLY1, SNORD45C,
PANK2, STXBP5, AC130343.2, GSTP1, DCP1B, SLC35A4, WASF1, ENSG00000256500, AC092941.2, MIR5787, MAX, LMO4, HECTD2, IQGAP3, CNOT3, AC008750.5, HSF4, PIAS2, SNX4, RARS1, GCSH, AKR1C3, SF3A1, RPL7P44, NUTM2A-AS1,
SLC25A45, ESCO2, JOSD1, CCNJL, SPNS1, CLK2, ENSG00000196605, EFHD1, ENSG00000204685, ENSG00000225981, SLC7A7, BRMS1L, GNB5, VMP1, EHD1, PDZK1, CALU, RIOK2, GANC, CDC73, SEC61G-DT, PRELID1P1, AL590302.1, DUSP10, LYRM1,
RAB27B, LINC01144, H4C2, HMGCLL1, FAM50B, HLX-AS1, ENSG00000235058, POLR2J4, RACK1, AL135905.1, TSHZ3, SYNM, HAVCR2, PROX1, HMGA1, GLG1, GTSE1, ARHGAP1, SEL1L3, TAF15, AC079313.2, DERA, MIR6089, STEAP2-AS1, BCAM,
F2RL1, FMC1-LUC7L2, ENSG00000261002, AL589990.1, RPGR, HOXD11, ATG10, LINC00523, ENSG00000275395, GLRX3, KPNB1, GART, LOC124901405, CCSAP, MARCHF10, UBR7, RN7SL1, MPHOSPH6, TM4SF1-AS1, DSEL, ZNF565, SERGEF, ENSG00000227398, RPL5, AC121338.2,
TUBGCP3, ENSG00000261029, NBR1, ITPR3, MACROD1, SZT2, AL049569.1, PPARA, PDE11A, LONRF3, HMG20A, MFSD6, LOC102724087, TGFB3, SYNPO, KBTBD2, LCIIAR, MGAT4B, SH3BP2, MAML2, RDX, AL365356.4, SEMA6A-AS1, WDR17, RUNX3,
CENPC, KLF10, NEK2-DT, COPS6, RNF123, HJURP, AP000894.4, TMEM135, COMMD4, AFF4-DT, DHRS11, NFE2, MAPDA, RPP38, ENSG00000279962, GPATCH4, APBA1, TXNDC15, ENSG00000230438, SACK1H, ENO2, SRSF5, LAPTM4A, LOC388282, CDH23,
BCL9L, BAIAP2, MTMR4, VIM, SH3GLB1, PRDM6, JUP, AC010997.2, TEX48, BCAP31, CTPS1, PPP2R1A, EZH1, DBR1, ENSG00000267261, OLFM1, BANP, FKBP3, LINC00189, CAMK2B, ZNF599, LINS1, PSAP, HDAC6, PELI2,
SELENOT, MINPP1, ELN-AS1, ENSG00000216906, SPEN, GEMIN5, TWSG1-DT, PARP2, CHD9, SULT1A2, RPL14, PNKP, WDR24, ZNF74, ENSG00000280303, C19orf12, PCYOX1, ENSG00000204894, LOC101928565, PFKFB3-AS1, SMG7, TMC8, ZSCAN16-AS1, SEC61B, ADAM17,
STEAP3, SNORA80B, AL691403.2, FBXO2, CBX5, CAMKMT, ENSG00000233396, TMCO5A, SIRT5, HOXA9, KANK2, ACTR3B, DCLRE1A, MIR4664, DNAAF9, TNFAIP6, ATR, PTGER4, LARP6, KLHL11, SHC4, BBS4, ELMOD1, ENSG00000280187, MLPH,
FAM43A, LSM7, ENSG00000236318, LMX1B, LOC124900414, ENSG00000115239, ADM2, CCNY, MIR4449, LHX6, POLR3GL, SPINK2, DYRK3, ZZZ3, AC107884.2, KLF4, LINC01013, AL358613.2, PASK, ENSG00000255992, KLHL12, ACAT1, EIF3F, CRLF1, AC026458.2,
CYBRD1, COG3, OPA3, RELL2, ENSG00000226386, GGT7, ENSG00000257489, GALNT3, ZNF416, MXD3, HSD17B11, MIR4727, PTHLH, AC090844.2, LINC00652, DNAJC13, STRN4, KAT7, SLC49A4, AC100835.1, SLC16A11, ENSG00000179038, SNX16, ACSS3, ENSG00000232098,
EIF3J, LINC01780, TCFL5, DUS2, SLC27A5, CSRP1, SYT1, DECR1, SIRT2, GDNF, AC079447.1, ENSG00000236269, ALB, CLK1, GDI1, ERBB4, MDGA1, BAHCC1, MBTD1, ENSG00000116957, SLC25A30, RRP12, HGS, SLC39A12, ISG15,
FAM193B, BCL2L13, SLC25A6, MRPL33, PRPF3, AMFR, TMEM35B, GTPBP4, ENSG00000249852, AC242426.3, ACER3, TEF, OSMR, SCAANT1, PATL1, ZFP64, AC078802.1, INTU, OSTF1, RPL27, ENSG00000276685, TUBGCP6, ENSG00000214646, CCDC85A, LINC01117,
MYOCD, CARF, ENSG00000164616, EMC6, ENSG00000272662, LOC124901355, APC, GET1, POC1B-GALNT4, ABCC6, H1-10, FBXO9, SNX12, ENSG00000259717, AC117383.1, SLC3A2, EPS8, ZNF280D, CMTR2, ZNF140, HOXC10, LOC124904634, AC005342.1, ENSG00000215447, PPP2CB,
AUH, POLR3D, ENSG00000225513, MAP3K6, NEMP1, CHST12, TMEM258, AGL, EFS, KPNA2, KIF18A, SLC27A4, MED28, POM121L2, LOC124903670, IGFL2-AS1, SAMD8, ZFPM1, ENSG00000237945, ENSG00000211808, PPP1R21, IL12A, LRBA, ENSG00000244167, TIMM23,
BCL9, TUBB4A, AP5S1, GDF15, ENSG00000223791, ARL6, ACOT11, CHD2, CHTOP, ZNF587, AL645941.1, ERCC6L2-AS1, HAUS2, ELAPOR1, ENSG00000272459, MAN2B2, FILIP1L, MAGED1, AC025259.1, RAD9B, ENSG00000262099, TAGAP-AS1, CLPTM1, SSX2IP, RNA5SP180,
TLE1, ZNF710, RRAS2, MROCKI, ATP6V0E1, ODAD1, HEMK2, ANKRD16, INAVA, D2HGDH, ASIC1, MIR3165, ZNF691-DT, CHMP2B, C19orf48P, ATRNL1, BRI3, ZBTB20, ZFX-AS1, ENSG00000278013, TRMT10B, ENSG00000263307, CTSA, RBM20, CRELD2,
ARMC6, COPS8, VDAC1, GPR108, LINC02166, ENSG00000270705, PTPA, LOC124900399, USP35, BAIAP2L1, EDC3, TMEM145, ELK4, MTA1, TANC1, NXT1, YPEL3-DT, E4F1, RSPO3, ASB1, MRAS, ZNF507, HSPA1A, CIDECP1, KCTD10,
LPL, ADHFE1, ENSG00000269921, ENSG00000264772, CENPI, PLEKHM1, SLC38A11, CHCHD5, ZNF593, IDH1, LINC00479, PRICKLE3, STK24, SVIP, SPG11, DDX39A, TP53BP2, DLGAP4-AS1, GNAI1, UBE2R2, ARPC2, AC084018.2, LITATS1, SAFB, ZNF771,
SLC41A3, ZC3H12C, LOC124903567, COL13A1, SP140L, ENSG00000214369, TRAPPC2, EDN1, FAM47E-STBD1, SLC35E1, PSMC3, PACC1, IKZF4, SLC2A1-DT, ENSG00000267604, TM2D1, TLR9, BTF3L4, CLHC1, GNAQ, NNMT, SYT12, CTNNA1-AS1, ENSG00000279086, VEZF1,
TRIM4, COL9A2, LY6E, MEGF10, ENSG00000267314, MIR4689, AL513320.1, RFTN1, LOC105374171, MAN1A1, FBXO24, ENSG00000228695, CA7, HDAC9, AFAP1L1, OXTR, IL6ST-DT, ENSG00000277427, ZNF202, EXOSC5, BMP1, CCDC150, MKLN1-AS, SOCS1, CLTA,
SNAPC3, LINC01270, PRRX2, PELP1-DT, PTEN, MRPL35, TNKS2, ENSG00000279988, ENSG00000260729, RSPH1, CDK6, TATDN1, MAPRE2, RNA5SP155, LEPR, TNKS2-DT, LINC00554, SUPT3H, WNK2, PAK6-AS1, AC068389.2, CNOT12, RNU2-2, ENSG00000273084, CAMKK2,
LINC01638, HOXA4, ENSG00000272192, RAD50, CIMIP2C, HFM1, OCEL1, IDH3A, POLD3, PERM1, ACY3, ADGRG3, RANGRF, DNAJC16, RNU6-433P, CNOT2, CFAP276, PEDS1, NBEAL1, PCSK4, SSRP1, LOC105370777, BOD1L1, MCRIP2, PPP1R14B,
TCF7L1, IFT56, ZNF425, PTMA, ENSG00000224361, MIR300, ENSG00000276470, SLIRP, RBM12, P2RX5, PDE2A, ENSG00000215900, ENSG00000262481, AC092675.2, ENSG00000270024, AC254629.1, SLC75A1, LRRC74B, CCT7P2, RIPPLY2, VGLL3, VEGFB, CEBPA, MAD2L1BP, TRIM29,
TOB1-AS1, PWWP2A, LRRC8D, NF1, ENSG00000141858, CTBP2, TTC1, MTTP, TRIM31, ENSG00000259088, MEF2D, LYPLA2, ENSG00000260927, NOP10, C1orf105, PIWIL2, ARHGAP17, LINC01011, MIR4453HG, PEX10, NFIA, DGCR6L, ENSG00000215440, COMMD3-BMI1, MAT2A,
DCTN5, S100A3, GRTP1, OSR2, SLC12A4, ENSG00000247324, HELZ, C1QL4, RAB17-DT, ENSG00000255159, ZNF214, UBE3D, AC110769.2, RPL29, ADM, PROSER2, ACSS2, FMN2, PLPP3, AC133550.3, FOXJ1, NUB1, TGDS, MORF4L2, FANCA,
FRS3, RPS2P20, LINC02192, SMCO4, ENSG00000279539, ENSG00000163156, RNU5A-1, GRAMD2B, AC099343.2, RNU6-1039P, EXPH5, TUBGCP2, ENSG00000235647, DDI2, CFAP92, FOXP1, BAG3, AC105137.2, FOXO3, ENSG00000233547, SPCS3-AS1, VPS26C, TPRG1, HLX, REPS1,
HERPUD1, GCHFR, C5orf22, CYP51A1-AS1, SCTR-AS1, ULK2, ABCA10, PPARG, AL020994.1, UBE2E2-DT, LINC02387, PDCD4, MRPL52, NECTIN1, ENSG00000241411, ARID3A, CTDNEP1, LRRC8C, ZNF333, MAD2L2, AC093512.1, CEACAM1, ENSG00000249332, LETM2, BCAS2,
ENSG00000272277, ENSG00000235944, EIF3I, OFD1, TGFBR1, CCDC137, ARHGEF37, Z98752.4, HAX1, PAFAH1B2, ARHGEF18, AL162258.2, ENSG00000159239, MAFG, GPR75, ENSG00000186369, MAPK11, DKK3, TMEM255B, PIGBOS1, MRPS26, RAP1GAP, CLPSL2, RGS2, OPRM1,
ACTR10, ENSG00000223398, RAPGEF3, CSGALNACT2, HMOX1, DOCK6, SORD, KCNH3, ENTPD1-AS1, ANKDD1A, MAPRE3, AC139792.1, ARID3B, AL160291.1, CRELD1, ARHGEF26-AS1, AIP, ENSG00000270316, INTS10, PCYT1A, NIT1, ENSG00000281126, CRYZL1, GNAT2, PPP6C,
KRABD4, RNASEH2B, SCAND3-AS1, NXF1, EEF1B2, HELQ, ZC3H12A, ENSG00000196951, PRKAG1, FBN2, RPL13A, UGDH-AS1, MTFMT, COQ6, PLRG1, AC026471.4, PSMG1, ENSG00000226435, FUT8, AC005224.1, DYNLT5, PCBD2, DOLPP1, RPSA, DNAJB12,
ENSG00000261427, SATB1, MED25, MAST2, METRN, CACTIN-AS1, NPIPB2, MYOZ3, NDUFS5, MMP24OS, DVL1, PCNX4-DT, EIF3G, PPM1A, OSGEPL1, ENSG00000272894, AC008738.1, CKAP4, ASF1B, B3GALNT1, CIAPIN1, ENSG00000237436, TSACC, TFAP2C, GUSBP11,
CCNH, NFKBIA, ZFP37, LYRM2, ANK1, FMO5, GID8, AC064807.3, KIAA0930, SLC39A13, EID2B, FAM3B, CIMIP6, RINT1, NR4A2, HIPK2, MAP3K12, ASB16-AS1, NRL, CYB561A3, XIRP2, ATP5PO, B4GALNT2, WDR62, PSEN2,
KCNAB1, FHOD3, ENSG00000225169, AC025287.2, KDELR3, RAB11B-AS1, TUBGCP4, ENSG00000257767, TMED3, KNSTRN, METTL26, FBXW2, GAREM2, SLC2A2, LINC01089, SORT1, ENSG00000224897, CDH24, EHD4, GPATCH3, TMED4, CDK18, CCZ1B, STAT1, HLCS-AS1,
FANCI, MRPL54, PPFIA1, RNF10, AGAP3, DNAJA1, ABCB8, ENSG00000258793, KCNN2, AL596223.2, RAB2B, LMCD1, COX20, SNHG21, ENSG00000235546, ENSG00000271443, ENSG00000182621, GBA2, C16orf46, MMADHC, ENSG00000158169, ENSG00000279362, CNOT11, STAG3L3, VMAC,
SLMAP, PRR16, TYW1B, ENSG00000224043, TBCEL, MCEE, ZNF148, SEPTIN7P13, GMEB2, CDKAL1, AL356309.1, FGG, PRPF40B, ANKRD23, ENSG00000270673, APCDD1L-DT, GBP2, ADD3-AS1, C8G, RPS4X, ARHGAP18, AL109945.1, GTPBP8, KIFC3, AMZ2,
FKBP1A, GALNT10, LDHA, EXT1, MINDY1, SNHG1, EXOSC8, PALM2AKAP2, PLGRKT, SPRTN, PALB2, SMPD2, AVIL, NOC3L, INPP4A, GINS2, MEST, PPARGC1A, TBK1, MRPL4, ENSG00000273129, ENSG00000272195, MIEF1, ZDHHC16, LRG1,
TFAP4, TCEANC2, ENSG00000274605, AC005540.1, CRYZL2P, KCNAB2, ENSG00000100101, ZNF18, RNU6-1106P, LAMB3, ENSG00000279063, TPD52L1, ZSCAN2, LOC124903931, LINC01350, METTL6, DOK1, THRB, KCNB1, RAET1L, CIMAP1C, EMC9, PPP1R8, ENSG00000236307, MTRFR,
ITGB5, AC106789.1, ENSG00000223745, CCDC198, NHERF2, ASAH1, LINC00460, SLC52A2, NKIRAS1, COG5, SH3PXD2A, EIF2AK3, TRIM33, ADCY10P1, SNAP29, AC051619.7, ENSG00000261884, ARHGEF4, MCM7, ENSG00000226900, ZNF517, GPR176, TBX15, LOXL2, RHOD,
SLC6A17, ARPIN, TMTC2, ECH1, WDR47, ADCY6-DT, MED30, NUDT19P4, ENSG00000272104, SYCN, SLC23A2, LOC101928053, RGCC, TMEM183BP, GTPBP6, SGPP1, UBALD2, CACNA1B, METAP2, MED15P9, SELENOO, ENSG00000279329, LIMA1, AFMID, ABCC13,
AC021594.2, PRELID3A, NECTIN3, SLC17A9, B3GALNT2, AC243829.1, ENSG00000158747, ICAM3, LAMC1, BABAM1, CLDND2, HILPDA-AS1, FAU, FBXL8, RUSC2, VRK3, ECE2, LCA5L, ENSG00000231170, LYRM7, G3BP1, NHS, FTH1, CCT7, PIPOX,
TMEM243, ENSG00000242337, AL646090.1, CAMK2D, MIR4482, TET1, THOC5, RNU6-501P, DMAC2, AC090360.1, PGBD1, NSMF, MAN2A2, AC008608.2, ZNF622, SOCS3-DT, REEP4, CISD2, ENSG00000271430, SKIC2, SND1, RFC5, CTNNB1, ENSG00000227671, ENSG00000271200,
SPATA4, PLPPR5, TFG, PCNP, PRICKLE1, AP1S3, ZDHHC14, PARD6G-AS1, NDUFS1, RFT1, REPIN1, ENSG00000280354, RAB23, RNU5A-8P, FAP, GPATCH11, SPCS1, TRAPPC9, RNPEPL1, DNM3, DHX29, ENSG00000266604, RNU6-189P, CNNM3, ITGB4,
ENSG00000260874, LZTS3, RPS6KA5, ENSG00000270604, TIAM1, ZNF300, GPI, FAM89A, UNC5C, AL355803.1, KCNN4, CDC14B, SLC35D1, MRPS28, SNORD60, KRTAP5-14P, SLC9D1, ENSG00000174840, BMS1P1, AIMP2, ENSG00000226580, AC022784.6, ENSG00000180385, DNTTIP1, VPS54,
DRG1, TMEM117, ENSG00000174977, TRAF4, SRPRA, CS, MIR200A, FARS2-AS2, FDXR, ENSG00000282827, MKLN1, TFB1M, CPNE1, SMU1, RFXAP, C1QTNF9B, MARK1, ENSG00000267653, NOC2L, NDOR1, CXCL8, SEPTIN7, ENSG00000233098, SPPL2A, MED23,
AMIGO2, PMF1-BGLAP, FOSL2, AP001046.1, TARBP1, RPL23AP85, ANKRD55-AS1, ASPM, BRSK2, TOP1, MATN4, CARD9, ENSG00000269019, ARHGEF3, IQUB, ENSG00000213160, RN7SL525P, TCF24, OLMALINC, CD83, ZNF827, F10, ENSG00000172186, PGAP6, AC092119.3,
SYCP2, ARRDC2, ITPRIPL2, LINC01342, ZCCHC24, TLCD2, ENSG00000269145, SLC7A6, CLDN10, CDC42BPB, GRHL1, SNORA14B, MARK4, ZNF337, AC025580.3, LARP4B, GADD45GIP1, FAM66B, OTULINL, ZNF514, PDPR, COA1, ENSG00000258790, TYW5, SPPL3,
MIR549A, AL132711.1, EMC10, UNK, AC010997.5, PGRMC1, PTGR1, ZNF91, ENSG00000223473, PEX12, MFF, GALC, SLC22A4, LINC02983, SUCLG2-DT, AC012306.2, C6orf62, DLX4, AC074183.1, PIERCE1, AC090409.1, RAC1, NONO, ZNF761, PER2,
RNGTT, ANKIB1, AC025262.1, VPS41, PSMB3, PNRC1, PPP1R1C, NAPA, C18orf32, HACD2, LSAMP, ZNF420, ENSG00000279865, HNRNPM, AL355303.1, AC079174.1, TMEM171, CCDC157, IFT70B, TCIRG1, BLM, RIN2, ENSG00000259709, TTC8, LOC124900324,
ENSG00000196826, ZNF682, BMAL2, COMMD7, ZNF549, PRSS30P, TENT4B, ZP3, SACK1E, ZNF282, RNU6-693P, ELFN1, DPY19L2P2, ZSCAN23, ENSG00000244879, MYO5C, GNB1-DT, ENSG00000257953, ENSG00000230866, ENSG00000224157, CYP2E1, PIK3R4, SLF1, SAE1, TLCD5,
HERPUD2-AS1, TDP2, GTF2E1, TFE3, EIF4EBP1, SHFL, USP27X, POU2F1, FAM133B, CBX8, PRANCR, COL16A1, RAB1A, ERO1A, ENSG00000267517, AC097724.1, ZYG11A, PNPLA2, ENSG00000223508, GCAWKR, FIG4, ENSG00000238287, FAAP100, HDAC1, ELL3,
MIR548M, ENSG00000197912, RBM6, CAV1, IFT27, LAD1, DLD, ETV7, CACNA1A, MIR5091, RPPH1, VANGL2, ESCO1, CAPN2, HIGD1A, SLC49A3, RPRD1A, GRK3-AS1, GUSB, ENSG00000272772, EIF2B1, UBE2V2, ZNF487, FBXO10, MYO9B,
ENSG00000256632, AC233992.3, APLP2, RPL37A, PPM1N, ENSG00000230337, KRTAP5-7, FAM13B, STIP1, SCAND1, SLBP, FNIP1, ARMC12, PPFIBP1, LIFR, DHRS4, MAP7D3, MICALL2, COLGALT1, LACC1, ENSG00000266575, ENSG00000272692, ARB2A, FAR1, INSM2,
RUSF1-DT, ALDH1B1, TAX1BP3, PRKAB1-AS1, STEAP2, RPLP2, ENSG00000254433, HRH1, FBXO36, FBLN5, RABIF, ENSG00000273596, MIR5707, ENSG00000267905, PDE8A, VPS33B-DT, KRT17, CEP78, HES4, ENSG00000253553, LINC02356, ZAP70, CAPN1, MARK3, FOXO1,
ENSG00000124593, ENSG00000228002, VAT1L, PECR, ADAM19, TRIP11, AC137630.3, DGKQ, ENSG00000241043, HLTF, PIK3R5-DT, DHRS3, AP006621.4, FHAD1-AS1, MTDH, NUDCD3, ANLN, TMEM250, PITX1, TTBK2, SPHK1, TTC4, TMEM184A, MIR6720, LOC101929408,
ZC2HC1C, ZGRF1, USPL1, TRIM38, AP001178.1, HACL2, AK5, ENSG00000253688, ELL, ZDHHC24, KCTD17, COPA, AP3S1, ANKRD46, C6orf89, FAM21EP, TLCD3B, FMNL3, MLH3, ATXN7L1, LEKR1, ENSG00000258691, ZNF24, ARL16, TASL,
SCFD2, POLR2E, ENSG00000225422, AL355472.2, DIPK1B, AC010547.2, PTCH1, ENSG00000206145, ABT1, ITFG1, NUTF2, ATOSB, RGS3, SELENON, HMGB2, SIRAL2, ENSG00000224727, HSPA4L, SLC38A9, ENSG00000279227, PSMG4, ARC, SKAP2, VAT1, EXD1,
AP003472.2, SLC30A5, NFKBID, ENSG00000263809, HCCAT5, LINC01600, AL133481.1, HOXC13-AS, FBXL19, ABCE1, EMX2, UTP6, IKBKE, AC114803.1, MAP3K3, MAP1LC3B2, ZC3H10, ESYT3, RASSF8, FES, RNF2, SCRN2, HBP1, SLC35C1, ASXL2,
BLMH, DET1, CAV2, DNAJC7, OXA1L, UQCR11, PIK3AP1, SELENOOLP, GRPEL1, FBXO39, SH2D2A, AC022613.2, TPM4, FAM169A, PAF1, TMEM238, RASAL2, MTCO3P47, DUS1L, CPEB1-AS1, IL17B, MANEA-DT, SUMO2, AC025766.1, PELATON,
ZNF574, ENSG00000261459, TUBG1, RIC8B, ZAR1L, CMC1, SCNN1A, YBX1P7, SUPT7L, VPS36, RPS21-DT, PLD3, PLEKHN1, MKI67, ENSG00000250362, PJA2, ELFN1-AS1, LYZ, PIK3CA, EBAG9, MSRB1, TPCN2, ENSG00000214439, CNOT10, ENSG00000279491,
ENSG00000226745, NEK5, PUSL1, AC010761.6, RPP40, TUBB3, ZNF75D, ZNF138, KLHL20, LINC02074, ENSG00000260498, EXOSC10, ARHGEF2-AS2, CCDC112, ZFYVE21, ENSG00000250339, RASSF6, HASPIN, LOC101929470, PBRM1, LOC124909376, TTC19, SYF2, DHX30, SNX33,
SPRY4, ARSG, ELL2, ENSG00000259349, ARHGAP42, COX18, ENSG00000260526, LINC01547, HSPA2-AS1, VPS4B, MED10, ZNF395, SCAMP2, DPP3, SCARNA17, ZBTB18, SNORA24, ENHO, KIF23-AS1, BCL2L1, LDAH, RNU6-781P, RNU5D-1, CHRNA7, TMEM71,
GLIS2-AS1, GREM2, SDHD, ENSG00000171570, ENSG00000283635, CLIC4, DGKH, ENSG00000213904, NPAS2, CEMIP2, ASB6, GGT1, CH25H, AJAP1, RGS9, TCP11L1, ENSG00000225302, PRDX3, TADA1, LRRC49, COG1, MCCC1, RIC8A, ARL14EP, MAPK8,
TAGLN2, LARGE2, TICRR, CAV2-DT, ENSG00000271758, ZBTB14, EPHB1, FBXO45, AC010319.3, TM4SF1, BLTP2, KPNA7, FANCL, AL592494.2, ENSG00000260170, STIMATE-MUSTN1, PDE7A, LOC101928450, CEP63, PRP4K, HPS1, RHBDF1, SLC20A2, GLMP, AL161756.1,
STARD4, SNORA21, TUBB2B, RASGRF1, DCTN2, PTGES3L, GPR85, ILF3, TESMIN, FUCA1, ENSG00000281741, AL732314.6, NEK11, CHI3L2, MIR34AHG, NXPH3, METTL23, LIMD2, RSPO2, ENSG00000227492, MARCKS, DRC2, RNU4-2, SLCO4A1, PSMD13,
F2, AC008676.1, SELENOM, UBE2D1, IRGQ, ANXA6, LOC400026, BICD1, MIR9-1, SLC28A2-AS1, AP001972.4, ENSG00000268870, SPACA5, AL645608.8, THOC1, CSNK1G1, TIMM13, PPA1, ENSG00000205716, PVR, SINHCAF, ENSG00000250644, NCOR1, ARHGEF2, SBNO1,
HSD17B7P2, IL17RA, OAS3, PIP4P2, PTER, STXBP6, RNVU1-31, KCTD2, ZCWPW1, SP110, CDKN2C, CLDN16, TMOD3, FEM1C, HSPBAP1, ENSG00000277602, TMCO6, ENSG00000215790, OTOP2, KIAA1586, ZNF414, GEMIN7, NELFE, ENSG00000259171, MRPL17,
SWT1, LUZP2, AC004691.1, MAP4K4, AC119427.1, DDR1, LENG8-AS1, ACBD3, ENSG00000258711, SGMS2, TXN2, MECP2, MAP4, NBPF19, NACC2, AC131235.3, HDDC3, KCTD3, VTRNA2-1, FOXI1, MAPK10, CTAGE14P, CHD8, ZNF410, PIGF,
DCUN1D4, AC114956.3, MFF-DT, CLXN, PPP1R1B, QKI, FOXN3, PCMTD1, KCNQ1OT1, PHB2, RNF187, CCL15, MAPK6-DT, RABL2A, STX3, PPP4R2, ZFX, ENSG00000279161, ELOB, KIF22, NIPAL2, CERS5, SEPTIN7P2, ENSG00000248807, AC010976.1,
HCG20, MGAT1, COPE, FCSK, FAM186A, CAPN14, NRBP1, DOP1B, ESRP2, ZC3H15, SKIDA1, ENSG00000270969, MARVELD1, PPP2R5D, DDX25, CEP55, NSD2, TNFRSF11B, ADK, MPHOSPH9, CBR3-AS1, DHPS, GAP43, ANKRD34A, BOK,
DYRK1A, ENSG00000168852, HPS3, RDM1P5, DIABLO, NUAK2, ENSG00000237879, PTOV1-AS1, RPL23AP5, CDSN, NFATC2, ENSG00000236750, PRCD, LINC02901, THEM6, MARCHF8, NMRAL1, ENSG00000259242, GNB4, LDLRAD3, ZNF180, ZNF160, PLEKHA1, FANK1-AS1, WDR3,
STYXL1, ENSG00000272645, ANKRD29, STOM, EGR1, ZEB1-AS1, AC017104.1, AK6, ENSG00000235020, ARHGEF28, MIR3154, PGAP1, JADE2, NBPF1, SYNGAP1, BLVRA, MINDY2-DT, NME2, SLC2A4, GPR107, NKAP, TMEM82, LRRC1, ZNF768, AL513314.1,
LINC02366, HPD, SRSF10, ENSG00000264488, ENSG00000267179, CXCL16, BIRC2, ENSG00000234494, POLI, GRHL2-DT, POLE, RPS6KA4, NTPCR, HOOK3, ST6GALNAC2, ZFYVE16, PSTPIP2, LINC01962, LINC01829, TMEM87A, CXCL17, BRD7, SSB, NDUFV3, NSUN2,
FAIM, LRCH4, ENSG00000269307, ADORA2B, DSTN, POLR3C, ORC2, SNF8, LINC02980, ENSG00000279369, MAML3, DUSP1, THAP10, PARP6, RHNO1, ENSG00000215110, PAPLN, AC022509.3, DIAPH3, ENSG00000253582, IRF2-DT, CLCN3, CDC42EP5, PICK1, HMGCS1,
MKX, HTR5A, SERPINA5, RAP2A, ANKS3, CD3D, ZZEF1, AC009093.4, HTRA2, EREG, DCAF13, SLC9A5, USP16, VPS52, ENSG00000221990, SEL1L2, ENSG00000232725, CCDC57, SNCAIP, DKC1, ACTG1, HSDL1, ENSG00000217041, ECT2, ENSG00000213060,
SDCBP, MINDY2, KPNA3, INTS12, PDCD6IP, QNG1, MRPL39, FNIP2, NDUFB1, PODXL2, LINC02756, ANKRD28, RNVU1-22, PUF60, RNU6ATAC21P, HTT-AS, PRCC, MEF2C-AS1, MZT1, SLC38A10, MYBL2, EEF1A1P45, CCDC87, ITGA4, ENSG00000232208,
LRRC9, UQCC4, FBXO11, SUPT5H, SYNGR3, LINC03014, NPM3, ZNF576, ZNF385A, NEAT1, DDX50, ENSG00000233797, ABCA3, CPNE2, DNAJC19, LINC00547, ASPHD1, RNF26, KRT19, VMA22, CCER1, ACP2, THAP2, ENSG00000259265, PARP16,
ATG14, CYP51A1, IFNAR1, WDR75, SEC61A1, MFAP1, MAP2K5, SAP30L, TGFB2, GATAD1, ICA1L, RASL10B, GLO1, GVQW3, MOGAT3, DISP2, LTO1, MIR3661, INTS8, CENPS-CORT, KSR1, PRKRA, DHCR24, PI4K2A, FGF1,
AL139035.1, TRPM6, PLEKHB2, RPL37P10, AL157413.1, ENSG00000279840, GANAB, AL390066.1, CSNK2A2, LOC107984851, RNU6-1276P, ZNF790, NRIP1, RBSN, NARF-AS2, STXBP5L, RPL23AP7, SLC51A, MBD3L1, CRNKL1, PSME1, C1GALT1, SS18L1, ZNF740, CDC16,
NDUFAF1, PPIL4, APH1B, LOC124904137, TSC22D4, DBNDD2, SCAMP5, SGO2, BCAR1, TPBG, HSCB, TLL2, MCTP2, RSPRY1, FCGR2A, DALRD3, ENSG00000227799, ENSG00000271727, TOPBP1, TLK1, TMEM120A, THAP7-AS1, LINC02284, AC002310.4, LINC01336,
LOC729654, TFPI, GPR83, LINC01569, COA8, TOPORS, HSPA4, NELFB, TXNDC17, BCLAF1, ZNF217, SLC24A1, KIF26A, AC007601.2, AKAP19, NPTN, SNORA3A, ENSG00000230955, H4C16, TSLP, LPCAT1, DENND4C, TAF1D, AC068205.2, RBM45,
ZNF513, ENSG00000256825, ZNF843, AC004160.1, C1GALT1C1L, ENSG00000279908, SLC6A15, TAOK1, MED16, P2RX4, NEU1, YPEL3, CEP250, TET3, ARHGAP21, NOSTRIN, UQCR10, RAPGEF1, OPN3, HMGXB4, PFN4, ARG1, AC010487.3, ENSG00000220884, SMC6,
ENSG00000227775, ATOH8, CLDN23, TTC12, FOCAD-AS1, RNFT1, SNORA48, ACLY, IFT38, CCNQ, CCNI, HCFC2, CSRP2, CCDC82, ENSG00000277981, SNAPC2, GLI1, ZNF670-ZNF695, EGFR, TMEM140, GET3, ENSG00000261595, CLDN14, AL359915.1, TMEM200B,
KATNIP, DYNC2I2, ITGB1-DT, RPRD2, PDGFC, MIR153-1, IQCH-AS1, PHLDA1, ZSCAN9, LINC00484, LPGAT1-AS1, DPF2, SVOP, SPACA1, GPR3, LSP1, AL157400.5, BET1L, ROCK2, NLK, DNAH14, HSF2BP, EFR3B, AL451042.1, CYGB,
VASN, RILP, CD70, NPY6R, WDR5B, VPS26A, RIIAD1, PSMD4, IL5, ABCA5, MAPKAPK3, CHCHD2, TOMM5, WNT3, NRBP2, ZNF225-AS1, ENSG00000255073, NOL12, SNRPB2, XRCC2, FIZ1, RALGAPA2, MAPKAP1, LINC01399, INO80E,
RNA5SP531, HSPA5, SLC25A29, ELAPOR2, MIR194-2HG, TMEM45A, SEC14L2, LINC00240, BIN3, ALOX12P2, APRT, ENSG00000255568, JCHAIN, GRK2, RBM47, ZNFX1, GZF1, FTSJ3, IQSEC1, MCU, ENSG00000271040, AC090229.1, PROCA1, DENND10, TTC21A,
AC015813.4, PSMG2, PPP6R2, VANGL1, ENSG00000250762, AC007656.2, AC139718.2, AL691459.1, ENSG00000250282, CDKN2B-AS1, UXT, RFC3, MRPL21, ARHGEF7-AS2, PTPMT1, LOC124902769, TRBJ2-5, HIF1A-AS3, LRRC4, SMG1P3, ENSG00000217078, HNRNPK, SREK1, ZBTB26, PGAP3,
ENSG00000243243, RPS7P1, SLC60A2-DT, OST4, POLR1B, ENSG00000277119, RNF169, AL669970.2, NOL8, EDRF1-DT, RAB4A, COMMD8, ENSG00000250159, INVS, ZNF561, LINC01293, TMC7, ENSG00000230521, ZNF337-AS1, ENSG00000273270, ENSG00000280607, ILDR2, PKD1L2, PTDSS1, CNTRL,
GBE1, GNL1, AC091962.1, ERCC5, SNHG5, NLRP10, MCM6, ZNF284, AFG1L, ZNF286A, NFKBIL1, RAPGEF4-AS1, LRRC28, RNU6-9, AP003419.2, ENSG00000251107, MOB1B, PATZ1, PKD1P6, MMP16, POLR2C, WDR13, ENSG00000261067, HDAC11-AS1, MIR3613,
KANK3, ENSG00000281010, SPOCD1, ENSG00000196741, ZNF837, LTB4R2, PRKCE, MACROH2A1, MTNAP1, AL136301.1, TSLIG1, AP2B1, ENSG00000213025, DDX31, KLK6, KLHL36, MIR4522, EXOSC6, CYP46A1, TBC1D13, Z93930.3, SLC71A1, TRIM62, SH3RF2, DENND5A,
ZDHHC9, PGBD4, APOBEC3B, ENSG00000255166, GNS, C8orf58, EFTUD2, RALGAPA1P1, NUDT4, GYG1, RWDD3-DT, AC104564.3, SNPH, FHL2, KANSL1L, TPRA1, NAT9, ENSG00000232212, POLR2J3-UPK3BL2, ENSG00000177337, ABCD4, DYNLRB2, AL137009.1, LOC124904542, LOC124900256,
TEX14, TRIM35, TRIM25, MLXIP, SAP30-DT, CXADR, ANKS6, ZNF564, RNF103-CHMP3, NFU1, TP53TG5, WDR70, DNAJB5, CT62, SNCA, ENSG00000250243, ENSG00000280233, ENSG00000234690, TMED7, ZNF334, ENSG00000255606, AL392046.1, ENSG00000229947, LOC124902923, MEMO1,
ENSG00000248235, MCM5, ATG7, LRRFIP2, NQO2-AS1, CAPZA2, TUG1, TMCO1, GEMIN6, CDK15, ENSG00000242444, POLR2K, IL32, IRAG1-AS1, FADD, SAMHD1, ENSG00000248227, ADCK1, CA4, HAT1, SOX8, AC079610.1, FAAP20, LRP6, ANKRD19P

Factor: ETV5 (ETS variant transcription factor 5)
